Organism: Gallus gallus
Source: Gene Ontology annotations
Aspect: biological process
Evidence codes: IBA biological aspect of ancestor; IEA electronic annotation

Genes annotated directly (1):
- RYR2 (ryanodine receptor 2): involved in, IBA; IEA

Genes annotated directly: involved in, IBA (4):
- RYR3 (ryanodine receptor 3)
- TMEM38A (transmembrane protein 38A)
- TMEM38B (transmembrane protein 38B)
- TRDN (triadin)

GO term: release of sequestered calcium ion into cytosol by sarcoplasmic reticulum
The process in which the release of sequestered calcium ion by sarcoplasmic reticulum into cytosol occurs via calcium release channels.
Identifier: GO:0014808
Parent terms: is a sarcoplasmic reticulum calcium ion transport; is a release of sequestered calcium ion into cytosol by endoplasmic reticulum
